# 16467078-Table2c

Organism: Homo sapiens
Source: Harmonizome dataset GeneSigDB Published Gene Signatures
Set type: PubMedID
Association: gene-PubMedID associations by PubMedID of publication reporting gene signature
Measurement: association by data aggregation

Genes (10):
TOB1, CTTN, RAC1, NET1, TSPAN8, NOP53, TMEM50A, GOLM2, ERBB3, CCAR1

Study: PMID:16467078
Link: http://genesigdb.org/genesigdb/signaturedetail.jsp?signatureId=16467078-Table2c
